# oxygen carrier activity (GO:0005344)

Organism: Mus musculus
Source: miEAA, GO Annotations indirect mature

microRNAs (1):
- mmu-miR-122-5p
